Organism: Homo sapiens
Source: Enrichr library CellMarker Augmented 2021
Set type: marker genes of a cell type
Resource: http://biocc.hrbmu.edu.cn/CellMarker/

Genes (99):
ABI2, ACTL6B, ADGRB2, APLP1, ASTN1, ATP2B3, ATP6V1G2, BEX1, BRSK1, C11orf87, CACNG7, CAMKV, CCDC136, CCDC184, CDH2, CEND1, CHN1, CLIP3, CLVS2, CNTNAP1, CPT1C, CRMP1, DNAJC18, ENO2, FAM131B,
FAT3, FBLL1, FMN2, FSD1, GAL3ST3, GAP43, GDAP1L1, GDF11, GRIK5, INA, JAM3, JPH4, KCNC1, KIF1A, KIF3C, KIF5A, KIF5C, LRCH2, LRRC4B, LZTS1, MAGED4, MAGED4B, MAGEL2, MLLT11, MPP2,
MTCL3, NACAD, NAP1L3, NCAN, NEFL, NEFM, NRXN2, NUDT10, NUDT11, NYAP1, OPCML, PCDH10, PHF21B, PIANP, PNMA2, PSD2, PTPRN, PURG, RASL10B, REEP2, RND2, SALL2, SCN8A, SLC22A17, SLC35F1,
SLITRK1, SNCB, STMN2, SULT4A1, SV2A, SYN1, SYT11, TAGLN3, TCEAL2, TCEAL5, TCEAL7, TMEFF1, TMEM151B, TMEM179, TMEM35A, TMEM59L, TRIM46, TRO, TSPYL4, TUBB2B, USP11, VAT1L, ZCCHC12, ZDHHC22

Gene set: Neuroendocrine cell:Pancreas
